# KIAA0586

Organism: Homo sapiens
Source: miEAA, miRTarBase mature

microRNAs (18):
hsa-miR-877-3p, hsa-miR-6855-5p, hsa-miR-4781-3p, hsa-miR-193b-5p, hsa-miR-4463, hsa-miR-6832-5p, hsa-miR-3663-5p, hsa-miR-197-3p, hsa-miR-4494, hsa-miR-4716-5p, hsa-miR-588, hsa-miR-4435, hsa-miR-4701-5p, hsa-miR-3170, hsa-miR-548s, hsa-miR-411-5p, hsa-miR-3187-3p, hsa-miR-6890-5p
